# acrosome assembly

Organism: Bos taurus
Source: Gene Ontology annotations
Aspect: biological process
Evidence codes: IBA biological aspect of ancestor; IEA electronic annotation; ISS sequence or structural similarity

The formation of the acrosome from the spermatid Golgi.

Genes annotated directly (4):
- RFX2 (regulatory factor X2): involved in, ISS
- CYLC1 (cylicin 1): involved in, IEA; ISS
- PDCL2 (phosducin like 2): involved in, ISS
- GARIN1B (golgi associated RAB2 interactor 1B): involved in, ISS

Genes annotated directly: involved in, IEA (6):
- ACRBP (acrosin binding protein)
- GARIN1A (golgi associated RAB2 interactor 1A)
- IZUMO3 (IZUMO family member 3)
- SPPL2C (signal peptide peptidase like 2C)
- TMPRSS12 (transmembrane serine protease 12)
- VPS13B (vacuolar protein sorting 13 homolog B)

Genes annotated directly: involved in, IBA (4):
ZPBP2 SPACA1 AGFG1 AGFG2

Genes annotated directly: involved in, ISS; IEA (4):
ACTL7A, PLN, ACTL9, PFN4

Identifier: GO:0001675
Synonyms: acrosome formation
Parent terms: is a developmental process involved in reproduction; is a cellular component assembly involved in morphogenesis; is a cellular process involved in reproduction in multicellular organism; is a secretory granule organization; is a organelle assembly; part of spermatid development
